SQUALAMINE
Homo sapiens, Probes & Drugs

Targets (7):
- FGF2 (fibroblast growth factor 2): modulator
- PDGFA (platelet derived growth factor subunit A): inhibitor
- SLC9A3 (solute carrier family 9 member A3): inhibitor; drug target
- VEGFA (vascular endothelial growth factor A): modulator
- VEGFB (vascular endothelial growth factor B): modulator
- VEGFC (vascular endothelial growth factor C): modulator
- VEGFD (vascular endothelial growth factor D): modulator
